Organism: Homo sapiens
Source: Enrichr library PFOCR Pathways 2023
Set type: genes read from a pathway figure of a published paper
Resource: https://pfocr.wikipathways.org/

Genes (9):
ASNS, ATF4, GLUD1, GOT1, GOT2, KRAS, MDH1, ME1, TFE3

Gene set: PMC6730590 F2
Study: PMC6730590
